GO term: phosphodiesterase I activity
Species: Canis lupus familiaris
Database: Gene Ontology annotations
Description: Catalysis of the sequential hydrolytic removal of 5'-nucleotides from the 3'-hydroxy termini of 3'-hydroxy-terminated oligonucleotides.
Identifier: GO:0004528
Parent terms: is a exonuclease activity; is a phosphoric diester hydrolase activity
Aspect: molecular function
Evidence codes: IBA biological aspect of ancestor; IEA electronic annotation

Genes annotated directly (4):
- ENPP1 (ectonucleotide pyrophosphatase/phosphodiesterase 1): enables, IEA; IBA
- FAN1 (FANCD2 and FANCI associated nuclease 1): enables, IEA
- ENPP2 (ectonucleotide pyrophosphatase/phosphodiesterase 2): enables, IEA
- ENPP3 (ectonucleotide pyrophosphatase/phosphodiesterase 3): enables, IEA
